GO term: mitotic actomyosin contractile ring
Species: Saccharomyces cerevisiae S288C
Database: Gene Ontology annotations
Description: A cytoskeletal structure composed of actin filaments, myosin, and myosin-associated proteins that forms beneath the plasma membrane of many cells, including animal cells and yeast cells, in a plane perpendicular to the axis of the mitotic spindle, i.e. the cell division plane. Ring contraction is associated with centripetal growth of the membrane that divides the cytoplasm of the two future daughter cells. In animal cells, the mitotic contractile ring is located inside the plasma membrane at the location of the cleavage furrow. In budding fungal cells, e.g. mitotic S. cerevisiae cells, the mitotic contractile ring forms beneath the plasma membrane at the mother-bud neck before mitosis.
Identifier: GO:0110085
Parent terms: is a actomyosin contractile ring
Child terms with annotated genes: cellular bud neck contractile ring (14); mitotic actomyosin contractile ring, proximal layer (1); mitotic actomyosin contractile ring, intermediate layer (2)
Aspect: cellular component
Evidence codes: IBA biological aspect of ancestor; IDA direct assay; IEA electronic annotation

Genes annotated directly (3):
- BSP1 (Bsp1p): located in, IDA PMID:38088874
- CAP1 (Cap1p): located in, IDA PMID:38088874
- MLC1 (Mlc1p): is active in, IBA | located in, IEA

Genes annotated directly: is active in, IBA (6):
BNI1, BNR1, CYK3, IQG1, MYO1, ZIP1

Further genes annotated to more specific terms (12):
CAP2 HOF1 TPM1 BUD3 SPA2 TPM2 SPH1 INN1 ACT1 MLC2 GRR1 BUD4
